# meiosis II

Organism: Arabidopsis thaliana
Source: Gene Ontology annotations
Aspect: biological process
Evidence codes: IMP mutant phenotype

The second nuclear division of meiosis, in which the two chromatids in each chromosome are separated, resulting in four daughter nuclei from the two nuclei produced in meiosis II.

Genes annotated directly (2):
- CYCA1;2 (CYCLIN A1;2): acts upstream of or within, IMP PMID:20143347
- UVI4-LIKE (UV-B-insensitive 4-like protein): involved in, IMP PMID:22844260

Further genes annotated to more specific terms (9):
AT1G04030 AT1G11060 AT2G30820 AT2G33400 AT3G10440 AT3G44960 AT5G04320 AT5G44040 JASON

Identifier: GO:0007135
Synonyms: meiosis II nuclear division
Parent terms: is a meiosis II cell cycle process; is a meiotic nuclear division
Child terms with annotated genes: male meiosis II (5); meiotic sister chromatid segregation (4)
